Organism: Homo sapiens
Source: miEAA, GO Annotations indirect mature

microRNAs (7):
hsa-miR-515-5p, hsa-let-7f-5p, hsa-miR-378a-3p, hsa-miR-106a-5p, hsa-miR-335-5p, hsa-miR-98-5p, hsa-miR-19b-3p

microRNA set: syncytium formation (GO:0006949)
